# CD4-positive CD25-positive alpha-beta regulatory T cell differentiation

Organism: Homo sapiens
Source: miEAA, miRPathDB GO Biological process mature

microRNAs (1):
hsa-miR-27a-3p
